Organism: Homo sapiens
Source: DisGeNET, all sources
Class: Disease or Syndrome

Score 0.1 to 0.3 (9):
CSF2, HBEGF, EGF, IL2, IL3, ITGAM, ITGAX, TOX, PPP1R42

Score below 0.1, mostly text-mined (138):
- FOXP3 (forkhead box P3)
- IL3RA (interleukin 3 receptor subunit alpha)
- IL13 (interleukin 13)
- C4BPA (complement component 4 binding protein alpha)
- IL2RA (interleukin 2 receptor subunit alpha)
- PRNP (prion protein (Kanno blood group))
- PRDX2 (peroxiredoxin 2)
- LGR5 (leucine rich repeat containing G protein-coupled receptor 5)
- ABCB6 (ATP binding cassette subfamily B member 6 (LAN blood group))
- CD207 (CD207 molecule)
- CARD14 (caspase recruitment domain family member 14)
- EEF2 (eukaryotic translation elongation factor 2)
- EGFR (epidermal growth factor receptor)
- HSPA4 (heat shock protein family A (Hsp70) member 4)
- IGF2 (insulin like growth factor 2)
- ISG20 (interferon stimulated exonuclease gene 20)
- LYZ (lysozyme)
- SIGLEC1 (sialic acid binding Ig like lectin 1)
- VEGFA (vascular endothelial growth factor A)
- H19 (H19 imprinted maternally expressed transcript)
- CCR2 (C-C motif chemokine receptor 2)
- AFP (alpha fetoprotein)
- CD19 (CD19 molecule)
- ATN1 (atrophin 1)
- GCG (glucagon)
- GLP1R (glucagon like peptide 1 receptor)
- HCRT (hypocretin neuropeptide precursor)
- HSP90AA1 (heat shock protein 90 alpha family class A member 1)
- MRC1 (mannose receptor C-type 1)
- PLAUR (plasminogen activator, urokinase receptor)
- POMC (proopiomelanocortin)
- RAD51 (RAD51 recombinase)
- TNF (tumor necrosis factor)
- EPX (eosinophil peroxidase)
- PPIL1 (peptidylprolyl isomerase like 1)
- CLEC9A (C-type lectin domain containing 9A)
- ABL1 (ABL proto-oncogene 1, non-receptor tyrosine kinase)
- PARP1 (poly(ADP-ribose) polymerase 1)
- AGRP (agouti related neuropeptide)
- ALB (albumin)
- ANK1 (ankyrin 1)
- APP (amyloid beta precursor protein)
- KLK3 (kallikrein related peptidase 3)
- ATP6V0B (ATPase H+ transporting V0 subunit b)
- CASP3 (caspase 3)
- CASP8 (caspase 8)
- CAV2 (caveolin 2)
- CD1D (CD1d molecule)
- CD40 (CD40 molecule)
- CDKN2A (cyclin dependent kinase inhibitor 2A)
- CCR4 (C-C motif chemokine receptor 4)
- COL11A2 (collagen type XI alpha 2 chain)
- CSF1R (colony stimulating factor 1 receptor)
- CSF2RA (colony stimulating factor 2 receptor subunit alpha)
- CSF3 (colony stimulating factor 3)
- CX3CR1 (C-X3-C motif chemokine receptor 1)
- DMP1 (dentin matrix acidic phosphoprotein 1)
- DPH2 (diphthamide biosynthesis 2)
- F2R (coagulation factor II thrombin receptor)
- F11 (coagulation factor XI)
- FCGR1A (Fc gamma receptor Ia)
- FGF2 (fibroblast growth factor 2)
- FOXD1 (forkhead box D1)
- FOXO1 (forkhead box O1)
- GCGR (glucagon receptor)
- GCNT1 (glucosaminyl (N-acetyl) transferase 1)
- GFAP (glial fibrillary acidic protein)
- GH1 (growth hormone 1)
- GLB1 (galactosidase beta 1)
- GPI (glucose-6-phosphate isomerase)
- GPT (glutamic--pyruvic transaminase)
- GRP (gastrin releasing peptide)
- HDC (histidine decarboxylase)
- IFNA1 (interferon alpha 1)
- IFNA13 (interferon alpha 13)
- IGHG3 (immunoglobulin heavy constant gamma 3 (G3m marker))
- IL4 (interleukin 4)
- IL7 (interleukin 7)
- ITIH4 (inter-alpha-trypsin inhibitor heavy chain 4)
- JAK3 (Janus kinase 3)
- LGALS4 (galectin 4)
- MAP6 (microtubule associated protein 6)
- MECP2 (methyl-CpG binding protein 2)
- MOG (myelin oligodendrocyte glycoprotein)
- MUC1 (mucin 1, cell surface associated)
- MMUT (methylmalonyl-CoA mutase)
- NFATC1 (nuclear factor of activated T cells 1)
- NOTCH1 (notch receptor 1)
- NPY (neuropeptide Y)
- NPHS1 (NPHS1 adhesion molecule, nephrin)
- P4HB (prolyl 4-hydroxylase subunit beta)
- PAX3 (paired box 3)
- ENPP3 (ectonucleotide pyrophosphatase/phosphodiesterase 3)
- PIK3CA (phosphatidylinositol-4,5-bisphosphate 3-kinase catalytic subunit alpha)
- PTN (pleiotrophin)
- PTPRC (protein tyrosine phosphatase receptor type C)
- RAG1 (recombination activating 1)
- SFTPC (surfactant protein C)
- SST (somatostatin)
- TAT (tyrosine aminotransferase)
- TBCA (tubulin folding cofactor A)
- TEK (TEK receptor tyrosine kinase)
- TERC (telomerase RNA component)
- TG (thyroglobulin)
- TP53 (tumor protein p53)
- TRAF6 (TNF receptor associated factor 6)
- UCP1 (uncoupling protein 1)
- XRCC2 (X-ray repair cross complementing 2)
- NPHS2 (NPHS2 stomatin family member, podocin)
- APOL1 (apolipoprotein L1)
- FADD (Fas associated via death domain)
- RECQL4 (RecQ like helicase 4)
- SNCAIP (synuclein alpha interacting protein)
- FARP2 (FERM, ARH/RhoGEF and pleckstrin domain protein 2)
- MSLN (mesothelin)
- HPGDS (hematopoietic prostaglandin D synthase)
- BHLHE22 (basic helix-loop-helix family member e22)
- CD274 (CD274 molecule)
- FEV (FEV transcription factor, ETS family member)
- SAGE1 (sarcoma antigen 1)
- ENOSF1 (enolase superfamily member 1)
- PLXNA3 (plexin A3)
- TSPYL2 (TSPY like 2)
- PTCPRN (Papillary thyroid carcinoma with papillary renal neoplasia)
- EHMT1 (euchromatic histone lysine methyltransferase 1)
- TSLP (thymic stromal lymphopoietin)
- SFXN1 (sideroflexin 1)
- KRT71 (keratin 71)
- SLCO6A1 (solute carrier organic anion transporter family member 6A1)
- ZBTB46 (zinc finger and BTB domain containing 46)
- GCNT7 (glucosaminyl (N-acetyl) transferase family member 7)
- SLC35D3 (solute carrier family 35 member D3)
- GSTK1 (glutathione S-transferase kappa 1)
- SLC26A5 (solute carrier family 26 member 5)
- SNORD116@
- ZGLP1 (zinc finger GATA like protein 1)
- LINC01672 (long independently transcribed non-coding RNA 1672)
- H3P10 (H3 histone pseudogene 10)

Disease: Diphtheria
UMLS: C0012546
